Organism: Mus musculus
Source: Alliance of Genome Resources curated wild-type expression
Aspect: anatomical structure

Genes expressed here (111):
- Ceacam1 (CEA cell adhesion molecule 1): (TS23, RNA in situ) PMID:2133556
- Msx2 (msh homeobox 2): (TS20, RNA in situ) PMID:11512673; (TS19, RNA in situ) PMID:9207129; 2 more
- Dhh (desert hedgehog): (TS20, RNA in situ) PMID:7589793; (TS19, RNA in situ) PMID:7589793; 1 more
- Hexim1 (hexamethylene bis-acetamide inducible 1): (TS15, RNA in situ) PMID:15172687
- Bphl (biphenyl hydrolase like): (TS23, RNA in situ) PMID:21267068
- Lbh (limb-bud and heart): (TS17, RNA in situ) PMID:11336496; (TS15, RNA in situ) PMID:11336496
- Scn1b (sodium channel, voltage-gated, type I, beta): (TS15, immunohistochemistry) PMID:15721864
- Tnc (tenascin C): (TS15, knock-in reporter) PMID:12823230
- Mib1 (MIB E3 ubiquitin protein ligase 1): (TS19, RNA in situ) PMID:23314057
- Oprl1 (opioid receptor-like 1): (TS23, RNA in situ) PMID:21267068
- Sphk2 (sphingosine kinase 2): (TS15, RT-PCR) PMID:16434032
- Sphk1 (sphingosine kinase 1): (TS15, RT-PCR) PMID:16434032
- Vcan (versican): (TS17, RNA in situ) PMID:10930438; (TS17, immunohistochemistry) PMID:16691565; 1 more
- S1pr3 (sphingosine-1-phosphate receptor 3): (TS15, RT-PCR) PMID:16434032
- Pdgfra (platelet derived growth factor receptor, alpha polypeptide): (TS19, RNA in situ) PMID:1322269
- S1pr1 (sphingosine-1-phosphate receptor 1): (TS15, RT-PCR) PMID:16434032
- Cradd (CASP2 and RIPK1 domain containing adaptor with death domain): (TS17, knock-in reporter) PMID:15865046
- Nfatc1 (nuclear factor of activated T cells, cytoplasmic, calcineurin dependent 1): (TS20, immunohistochemistry) PMID:9515963; (TS15, immunohistochemistry) PMID:10903175
- Wnt3a (WNT family member 3A): (TS25, RNA in situ) PMID:19961844
- Sema3c (sema domain, immunoglobulin domain (Ig), short basic domain, secreted, (semaphorin) 3C): (TS25, RNA in situ) PMID:22242143
- Tll1 (tolloid-like): (TS19, RNA in situ) PMID:10331975
- Cacnb2 (calcium channel, voltage-dependent, beta 2 subunit): (TS17, immunohistochemistry) PMID:15108317
- Sox9 (SRY (sex determining region Y)-box 9): (TS15, immunohistochemistry) PMID:12883905; (TS19, RNA in situ) PMID:9119111; 1 more
- Jag1 (jagged 1): (TS20, RNA in situ) PMID:10556292
- Snai2 (snail family zinc finger 2): (TS17, knock-in reporter) PMID:18663143; (TS19, knock-in reporter) PMID:18663143; 2 more
- Myl1 (myosin, light polypeptide 1): (TS21, RNA in situ) PMID:9689582; (TS15, RNA in situ) PMID:9689582; 1 more
- Smad1 (SMAD family member 1): (TS19, immunohistochemistry) PMID:19116164
- Notch2 (notch 2): (TS15, RNA in situ) PMID:23314057; (TS17, knock-in reporter) PMID:18330927; 3 more
- Tmsb4x (thymosin, beta 4, X chromosome): (TS16, RNA in situ) PMID:14516662
- Bmp6 (bone morphogenetic protein 6): (TS22, RNA in situ) PMID:7589793; (TS19, RNA in situ) PMID:7589793
- Postn (periostin, osteoblast specific factor): (TS15, immunohistochemistry) PMID:18313657; (TS17, RNA in situ) PMID:11335131; 2 more
- Pitx2 (paired-like homeodomain transcription factor 2): (TS15, immunohistochemistry) PMID:25896281; (TS17, immunohistochemistry) PMID:12074552; 2 more
- Smpx (small muscle protein, X-linked): (TS15, RNA in situ) PMID:10882515
- Itga6 (integrin alpha 6): (TS21, immunohistochemistry) PMID:9019241; (TS15, immunohistochemistry) PMID:9019241; 1 more
- Kcnq1 (potassium voltage-gated channel, subfamily Q, member 1): (TS17, RNA in situ) PMID:11557234
- Vsnl1 (visinin-like 1): (TS22, immunohistochemistry) PMID:22138150
- Gja4 (gap junction protein, alpha 4): (TS21, immunohistochemistry) PMID:9285645; (TS17, immunohistochemistry) PMID:9285645; 4 more
- Smyd1 (SET and MYND domain containing 1): (TS15, RT-PCR) PMID:25336743
- Fbln1 (fibulin 1): (TS17, immunohistochemistry) PMID:16691565
- Fblim1 (filamin binding LIM protein 1): (TS17, RNA in situ) PMID:14757752; (TS21, RNA in situ) PMID:14757752
- Has2 (hyaluronan synthase 2): (TS17, RNA in situ) PMID:10930438; (TS17, RNA in situ) PMID:16458617; 2 more
- Col2a1 (collagen, type II, alpha 1): (TS20, immunohistochemistry) PMID:12883905; (TS15, immunohistochemistry) PMID:12883905
- Tbx2 (T-box 2): (TS20, immunohistochemistry) PMID:15042700; (TS15, RNA in situ) PMID:15459098; 10 more
- Dnm3os (dynamin 3, opposite strand): (TS19, knock-in reporter) PMID:18985749
- Rspo3 (R-spondin 3): (TS17, RNA in situ) PMID:16963017; (TS15, RNA in situ) PMID:16963017; 1 more
- Meox1 (mesenchyme homeobox 1): (TS23, RNA in situ) PMID:21267068
- Notch1 (notch 1): (TS15, RNA in situ) PMID:17685488; (TS14, immunohistochemistry) PMID:17685488; 2 more
- Pecam1 (platelet/endothelial cell adhesion molecule 1): (TS17, immunohistochemistry) PMID:27389484
- Snai1 (snail family zinc finger 1): (TS17, RNA in situ) PMID:18663143; (TS19, RNA in situ) PMID:18663143
- Bhlhe40 (basic helix-loop-helix family, member e40): (TS15, RT-PCR) PMID:25336743
- Tgfb3 (transforming growth factor, beta 3): (TS19, RNA in situ) PMID:1723948
- Foxo1 (forkhead box O1): (TS14, knock-in reporter) PMID:21397048
- Lox (lysyl oxidase): (TS19, RNA in situ) PMID:12524683
- Gja5 (gap junction protein, alpha 5): (TS20, RT-PCR) PMID:19592579
- Tbx20 (T-box 20): (TS13, RNA in situ) PMID:14550786; (TS14, RNA in situ) PMID:14550786; 1 more
- Ltbp1 (latent transforming growth factor beta binding protein 1): (TS22, knock-in reporter) PMID:21181942; (TS20, knock-in reporter) PMID:21181942
- Kcnh2 (potassium voltage-gated channel, subfamily H (eag-related), member 2): (TS17, RNA in situ) PMID:11557234
- Kcne1 (potassium voltage-gated channel, Isk-related subfamily, member 1): (TS17, knock-in reporter) PMID:12741710; (TS15, knock-in reporter) PMID:12741710; 3 more
- Ptprb (protein tyrosine phosphatase receptor type B): (TS17, knock-in reporter) PMID:17360632
- Inhba (inhibin beta-A): (TS17, RNA in situ) PMID:9707328; (TS18, RNA in situ) PMID:9707328
- S1pr4 (sphingosine-1-phosphate receptor 4): (TS15, RT-PCR) PMID:16434032
- Gata3 (GATA binding protein 3): (TS19, RNA in situ) PMID:18955134; (TS23, RT-PCR) PMID:18955134; 2 more
- Lims2 (LIM and senescent cell antigen like domains 2): (TS15, RT-PCR) PMID:25336743
- Nog (noggin): (TS19, knock-in reporter) PMID:17218603
- Foxc1 (forkhead box C1): (TS19, knock-in reporter) PMID:10479458
- Gal (galanin and GMAP prepropeptide): (TS15, RNA in situ) PMID:18773496; (TS21, RNA in situ) PMID:18773496; 2 more
- Bmp2 (bone morphogenetic protein 2): (TS15, RNA in situ) PMID:19393343; (TS15, RNA in situ) PMID:25336743; 11 more
- Pdpn (podoplanin): (TS19, immunohistochemistry) PMID:17441204
- Grhl1 (grainyhead like transcription factor 1): (TS17, RNA in situ) PMID:16831572
- Sema6d (sema domain, transmembrane domain (TM), and cytoplasmic domain, (semaphorin) 6D): (TS17, RNA in situ) PMID:14977921
- Sox4 (SRY (sex determining region Y)-box 4): (TS20, RNA in situ) PMID:9815146
- Arnt (aryl hydrocarbon receptor nuclear translocator): (TS15, RNA in situ) PMID:9545558
- Cacnb4 (calcium channel, voltage-dependent, beta 4 subunit): (TS20, immunohistochemistry) PMID:15108317; (TS17, immunohistochemistry) PMID:15108317
- Sgpp1 (sphingosine-1-phosphate phosphatase 1): (TS15, RT-PCR) PMID:16434032
- Wnt7b (WNT family member 7B): (TS25, RNA in situ) PMID:19961844
- Hapln1 (hyaluronan and proteoglycan link protein 1): (TS16, RNA in situ) PMID:17822691; (TS20, RNA in situ) PMID:17822691
- Zyx (zyxin): (TS17, RNA in situ) PMID:19439447; (TS22, RNA in situ) PMID:19439447; 1 more
- Tgfb1 (transforming growth factor, beta 1): (TS14, RNA in situ) PMID:7687212; (TS17, RNA in situ) PMID:7687212
- Hif1a (hypoxia inducible factor 1, alpha subunit): (TS15, RNA in situ) PMID:9545558
- Mmachc (methylmalonic aciduria cblC type, with homocystinuria): (TS19, RNA in situ) PMID:21536470
- Vegfa (vascular endothelial growth factor A): (TS15, knock-in reporter) PMID:10433823
- Apela (apelin receptor early endogenous ligand): (TS19, RT-PCR) PMID:20153842; (TS21, RT-PCR) PMID:20153842; 1 more
- Runx1 (runt related transcription factor 1): (TS17, immunohistochemistry) PMID:27389484
- Cited2 (Cbp/p300-interacting transactivator, with Glu/Asp-rich carboxy-terminal domain, 2): (TS17, knock-in reporter) PMID:15750185
- Gata6os (GATA binding protein 6, opposite strand): (TS20, RNA in situ) PMID:24939938
- Or52e19b (olfactory receptor family 52 subfamily E member 19B): (TS17, immunohistochemistry) PMID:26116001
- Tgfb2 (transforming growth factor, beta 2): (TS23, RNA in situ) PMID:12815630; (TS20, RNA in situ) PMID:12815630; 7 more
- Bmp1 (bone morphogenetic protein 1): (TS18, RNA in situ) PMID:10331975
- Irx4 (Iroquois homeobox 4): (TS19, RNA in situ) PMID:10926765; (TS17, RNA in situ) PMID:10926765; 4 more
- Myh7 (myosin, heavy polypeptide 7, cardiac muscle, beta): (TS16, RNA in situ) PMID:9892427
- Myl2 (myosin, light polypeptide 2, regulatory, cardiac, slow): (TS15, RNA in situ) PMID:12074552; (TS15, RNA in situ) PMID:10882515; 4 more
- Adamts1 (ADAM metallopeptidase with thrombospondin type 1 motif 1): (TS17, immunohistochemistry) PMID:16691565
- Casp3 (caspase 3): (TS17, immunohistochemistry) PMID:21181942
- Tbx3 (T-box 3): (TS15, RNA in situ) PMID:25336743; (TS15, RNA in situ) PMID:20941780; 2 more
- Sorbs3 (sorbin and SH3 domain containing 3): (TS17, RNA in situ) PMID:11472845
- Gjd3 (gap junction protein, delta 3): (TS20, knock-in reporter) PMID:30765799
- Lyve1 (lymphatic vessel endothelial hyaluronan receptor 1): (TS19, immunohistochemistry) PMID:22753134
- Ackr3 (atypical chemokine receptor 3): (TS17, RNA in situ) PMID:21246655
- Myl7 (myosin, light polypeptide 7, regulatory): (TS16, RNA in situ) PMID:9892427
- Prox1 (prospero homeobox 1): (TS21, immunohistochemistry) PMID:22753134
- Rhob (ras homolog family member B): (TS19, RNA in situ) PMID:10906464; (TS15, RNA in situ) PMID:10906464
- Gjc1 (gap junction protein, gamma 1): (TS15, knock-in reporter) PMID:10903175; (TS17, knock-in reporter) PMID:10903175; 2 more
- Smad2 (SMAD family member 2): (TS22, immunohistochemistry) PMID:21181942; (TS24, immunohistochemistry) PMID:21181942; 2 more
- Serpinb9b (serine (or cysteine) peptidase inhibitor, clade B, member 9b): (TS25, RNA in situ) PMID:22242143
- Bmp4 (bone morphogenetic protein 4): (TS14, RNA in situ) PMID:1893873; (TS17, RNA in situ) PMID:15042700; 2 more
- Hand1 (heart and neural crest derivatives expressed 1): (TS15, RNA in situ) PMID:10882515
- Pam16 (presequence translocase-asssociated motor 16): (TS20, immunohistochemistry) PMID:12704206
- S1pr2 (sphingosine-1-phosphate receptor 2): (TS15, RT-PCR) PMID:16434032
- Gata6 (GATA binding protein 6): (TS20, RNA in situ) PMID:24939938; (TS19, immunohistochemistry) PMID:14516673
- Twist1 (twist basic helix-loop-helix transcription factor 1): (TS21, RNA in situ) PMID:19439447; (TS17, RNA in situ) PMID:19439447; 1 more
- Smad9 (SMAD family member 9): (TS19, immunohistochemistry) PMID:19116164

Further genes annotated to more specific terms (91):
- Acta2 (actin alpha 2, smooth muscle, aorta)
- Adam19 (ADAM metallopeptidase domain 19)
- Arid3b (AT-rich interaction domain 3B)
- Arl13b (ADP-ribosylation factor-like 13B)
- Atp2a2 (ATPase, Ca++ transporting, cardiac muscle, slow twitch 2)
- Ca2 (carbonic anhydrase 2)
- Ca3 (carbonic anhydrase 3)
- Ccn1 (cellular communication network factor 1)
- Cdkn1b (cyclin dependent kinase inhibitor 1B)
- Col1a1 (collagen, type I, alpha 1)
- Col1a2 (collagen, type I, alpha 2)
- Col6a1 (collagen, type VI, alpha 1)
- Col6a2 (collagen, type VI, alpha 2)
- Col6a3 (collagen, type VI, alpha 3)
- Coro1b (coronin, actin binding protein 1B)
- Cybb (cytochrome b-245, beta polypeptide)
- Cyp26b1 (cytochrome P450, family 26, subfamily b, polypeptide 1)
- Dchs1 (dachsous cadherin related 1)
- Efna1 (ephrin A1)
- Enc1 (ectodermal-neural cortex 1)
- Epha3 (Eph receptor A3)
- Epor (erythropoietin receptor)
- Erbb3 (erb-b2 receptor tyrosine kinase 3)
- Erbb4 (erb-b2 receptor tyrosine kinase 4)
- Erg (ETS transcription factor)
- Evc (EvC ciliary complex subunit 1)
- Evc2 (EvC ciliary complex subunit 2)
- Fbn1 (fibrillin 1)
- Fbn2 (fibrillin 2)
- Fgfrl1 (fibroblast growth factor receptor-like 1)
- Flna (filamin, alpha)
- Flt1 (FMS-like tyrosine kinase 1)
- Fmod (fibromodulin)
- Fn1 (fibronectin 1)
- Fxn (frataxin)
- Fzd10 (frizzled class receptor 10)
- Fzd2 (frizzled class receptor 2)
- Gata4 (GATA binding protein 4)
- Gja1 (gap junction protein, alpha 1)
- H19 (H19, imprinted maternally expressed transcript)
- Hand2 (heart and neural crest derivatives expressed 2)
- Hbegf (heparin-binding EGF-like growth factor)
- Hey2 (hairy/enhancer-of-split related with YRPW motif 2)
- Hspg2 (perlecan (heparan sulfate proteoglycan 2))
- Htr2a (5-hydroxytryptamine (serotonin) receptor 2A)
- Htr2b (5-hydroxytryptamine (serotonin) receptor 2B)
- Htra1 (HtrA serine peptidase 1)
- Id1 (inhibitor of DNA binding 1, HLH protein)
- Id2 (inhibitor of DNA binding 2)
- Id3 (inhibitor of DNA binding 3)
- Ift88 (intraflagellar transport 88)
- Itga4 (integrin alpha 4)
- Katnb1 (katanin p80 (WD40-containing) subunit B 1)
- Kdr (kinase insert domain protein receptor)
- Klf13 (Kruppel-like transcription factor 13)
- Klf2 (Kruppel-like transcription factor 2 (lung))
- Lef1 (lymphoid enhancer binding factor 1)
- Lmna (lamin A)
- Lmo2 (LIM domain only 2)
- Lum (lumican)
- Map3k3 (mitogen-activated protein kinase kinase kinase 3)
- Mcu (mitochondrial calcium uniporter)
- Mki67 (antigen identified by monoclonal antibody Ki 67)
- Mkln1 (muskelin 1, intracellular mediator containing kelch motifs)
- Msx1 (msh homeobox 1)
- Myc (Myc proto-oncogene, bHLH transcription factor)
- Pdlim7 (PDZ and LIM domain 7)
- Piezo1 (piezo-type mechanosensitive ion channel component 1)
- Pkd1 (polycystin 1, transient receptor potential channel interacting)
- Pkd2 (polycystin 2, transient receptor potential cation channel)
- Plxna1 (plexin A1)
- Prrx1 (paired related homeobox 1)
- Ptprc (protein tyrosine phosphatase receptor type C)
- Sfrp2 (secreted frizzled-related protein 2)
- Sgk3 (serum/glucocorticoid regulated kinase 3)
- Shc4 (SHC (Src homology 2 domain containing) family, member 4)
- Smad5 (SMAD family member 5)
- Smad6 (SMAD family member 6)
- Smad7 (SMAD family member 7)
- Stab1 (stabilin 1)
- Tbx5 (T-box 5)
- Tgfbi (transforming growth factor, beta induced)
- Tnni3 (troponin I, cardiac 3)
- Tubg1 (tubulin, gamma 1)
- Tubg2 (tubulin, gamma 2)
- Ugdh (UDP-glucose dehydrogenase)
- Vasn (vasorin)
- Vcam1 (vascular cell adhesion molecule 1)
- Wnt2 (WNT family member 2)
- Wnt4 (WNT family member 4)
- Wnt9b (WNT family member 9B)

Structure: atrioventricular canal
Identifier: EMAPA:16546
Parent terms: part of heart
Child terms with annotated genes: atrioventricular endocardial cushion (118); atrioventricular canal endocardial lining (25); atrioventricular canal cardiac muscle (23)
